# NCOA2 (nuclear receptor coactivator 2)

Organism: Homo sapiens
Source: DoRothEA
Confidence scale: A (highest, curated) to E (lowest, predicted from motifs or co-expression)

Confidence C, positive mode of regulation (18):
- ANK3 (ankyrin 3)
- ARFGEF2 (ARF guanine nucleotide exchange factor 2)
- BPTF (bromodomain PHD finger transcription factor)
- CHD6 (chromodomain helicase DNA binding protein 6)
- DAAM1 (dishevelled associated activator of morphogenesis 1)
- GSE1 (Gse1 coiled-coil protein)
- HIPK1 (homeodomain interacting protein kinase 1)
- KIAA1217 (KIAA1217)
- MED13L (mediator complex subunit 13L)
- MSI2 (musashi RNA binding protein 2)
- NCOA3 (nuclear receptor coactivator 3)
- OXR1 (oxidation resistance 1)
- PTK2 (protein tyrosine kinase 2)
- RABGAP1L (RAB GTPase activating protein 1 like)
- SRPK2 (SRSF protein kinase 2)
- TRIM33 (tripartite motif containing 33)
- UTRN (utrophin)
- VPS13B (vacuolar protein sorting 13 homolog B)
